Organism: Homo sapiens
Source: Gene Ontology annotations
Aspect: biological process
Evidence codes: IDA direct assay; IEA electronic annotation; ISS sequence or structural similarity

Genes annotated directly (2):
- CCR2 (C-C motif chemokine receptor 2): involved in, ISS; IEA
- PLA2G5 (phospholipase A2 group V): involved in, IDA PMID:20432503

GO term: positive regulation of immune complex clearance by monocytes and macrophages
Any process that increases the rate, frequency, or extent of the process of immune complex clearance by monocytes or macrophages.
Identifier: GO:0090265
Parent terms: is a positive regulation of immune effector process; is a regulation of immune complex clearance by monocytes and macrophages
Regulates: positively regulates immune complex clearance by monocytes and macrophages
